RERF-LC-MS
Homo sapiens, Harmonizome dataset Sanger Dependency Map Cancer Cell Line Proteomics

Link: https://cellmodelpassports.sanger.ac.uk/passports/SIDM00355
Set type: cell line
Association: gene-cell line associations by differential expression of genes across cell lines
Measurement: protein expression by mass spectrometry

Higher abundance (99):
- GPI (glucose-6-phosphate isomerase)
- TIMP1 (TIMP metallopeptidase inhibitor 1)
- PDK3 (pyruvate dehydrogenase kinase 3)
- SLC4A7 (solute carrier family 4 member 7)
- COX20 (cytochrome c oxidase assembly factor COX20)
- KPNA6 (karyopherin subunit alpha 6)
- TXNRD1 (thioredoxin reductase 1)
- RPS6KA4 (ribosomal protein S6 kinase A4)
- RPL18 (ribosomal protein L18)
- SLC16A3 (solute carrier family 16 member 3)
- RPS18 (ribosomal protein S18)
- MOV10 (Mov10 RNA helicase)
- RPS6 (ribosomal protein S6)
- PON2 (paraoxonase 2)
- RPL9 (ribosomal protein L9)
- PLCG1 (phospholipase C gamma 1)
- MORC2 (MORC family CW-type zinc finger 2)
- RPS15A (ribosomal protein S15a)
- PRKCA (protein kinase C alpha)
- RPS16 (ribosomal protein S16)
- GOLPH3L (golgi phosphoprotein 3 like)
- VDAC1 (voltage dependent anion channel 1)
- CHMP1B (charged multivesicular body protein 1B)
- PRAF2 (PRA1 domain family member 2)
- BAZ1A (bromodomain adjacent to zinc finger domain 1A)
- ITGA5 (integrin subunit alpha 5)
- ABCC1 (ATP binding cassette subfamily C member 1 (ABCC1 blood group))
- ZC3H8 (zinc finger CCCH-type containing 8)
- APOL4 (apolipoprotein L4)
- LYSMD2 (LysM domain containing 2)
- ARHGAP30 (Rho GTPase activating protein 30)
- STX4 (syntaxin 4)
- HARS2 (histidyl-tRNA synthetase 2, mitochondrial)
- DDX3Y (DEAD-box helicase 3 Y-linked)
- RPS13 (ribosomal protein S13)
- C11orf16 (chromosome 11 open reading frame 16)
- TXN (thioredoxin)
- RDH14 (retinol dehydrogenase 14)
- RPL35 (ribosomal protein L35)
- RPL7A (ribosomal protein L7a)
- RABGGTA (Rab geranylgeranyltransferase subunit alpha)
- RPS11 (ribosomal protein S11)
- GNL3L (G protein nucleolar 3 like)
- RPL15 (ribosomal protein L15)
- MRC2 (mannose receptor C-type 2)
- RPL36 (ribosomal protein L36)
- NR1I3 (nuclear receptor subfamily 1 group I member 3)
- RPS24 (ribosomal protein S24)
- TEX10 (testis expressed 10)
- TRIP6 (thyroid hormone receptor interactor 6)
- CERS2 (ceramide synthase 2)
- VKORC1 (vitamin K epoxide reductase complex subunit 1)
- FAF2 (Fas associated factor family member 2)
- RPL7 (ribosomal protein L7)
- SFXN1 (sideroflexin 1)
- TPBG (trophoblast glycoprotein)
- RPL3 (ribosomal protein L3)
- RDX (radixin)
- CD99 (CD99 molecule (Xg blood group))
- NEFL (neurofilament light chain)
- P4HA2 (prolyl 4-hydroxylase subunit alpha 2)
- STXBP3 (syntaxin binding protein 3)
- RPL6 (ribosomal protein L6)
- HMOX1 (heme oxygenase 1)
- MYO1D (myosin ID)
- RPL4 (ribosomal protein L4)
- HCCS (holocytochrome c synthase)
- AURKAIP1 (aurora kinase A interacting protein 1)
- NME3 (NME/NM23 nucleoside diphosphate kinase 3)
- QDPR (quinoid dihydropteridine reductase)
- P4HA1 (prolyl 4-hydroxylase subunit alpha 1)
- RPL11 (ribosomal protein L11)
- RPL27 (ribosomal protein L27)
- AGO1 (argonaute RISC component 1)
- BSG (basigin (Ok blood group))
- GNB2 (G protein subunit beta 2)
- AGL (amylo-alpha-1,6-glucosidase and 4-alpha-glucanotransferase)
- DEPDC1B (DEP domain containing 1B)
- RPL27A (ribosomal protein L27a)
- RPL8 (ribosomal protein L8)
- RPL32 (ribosomal protein L32)
- HPCAL1 (hippocalcin like 1)
- ESRP1 (epithelial splicing regulatory protein 1)
- RPL21 (ribosomal protein L21)
- RPL10A (ribosomal protein L10a)
- CTSL (cathepsin L)
- RPS8 (ribosomal protein S8)
- CYGB (cytoglobin)
- RPS9 (ribosomal protein S9)
- RPL14 (ribosomal protein L14)
- RPL28 (ribosomal protein L28)
- TXNDC12 (thioredoxin domain containing 12)
- RPL34 (ribosomal protein L34)
- UBXN6 (UBX domain protein 6)
- RPL18A (ribosomal protein L18a)
- FECH (ferrochelatase)
- STAM2 (signal transducing adaptor molecule 2)
- TAF5 (TATA-box binding protein associated factor 5)
- RAB11FIP1 (RAB11 family interacting protein 1)

Lower abundance (100):
- ACTL6A (actin like 6A)
- AGRN (agrin)
- AKAP13 (A-kinase anchoring protein 13)
- ARFIP1 (ARF interacting protein 1)
- ASAH1 (N-acylsphingosine amidohydrolase 1)
- ASF1A (anti-silencing function 1A histone chaperone)
- ASH2L (ASH2 like, histone lysine methyltransferase complex subunit)
- ATP6V1D (ATPase H+ transporting V1 subunit D)
- ATP6V1F (ATPase H+ transporting V1 subunit F)
- BCAS2 (BCAS2 pre-mRNA processing factor)
- BID (BH3 interacting domain death agonist)
- BRD4 (bromodomain containing 4)
- CCDC127 (coiled-coil domain containing 127)
- CDCA8 (cell division cycle associated 8)
- CHD4 (chromodomain helicase DNA binding protein 4)
- CHERP (calcium homeostasis endoplasmic reticulum protein)
- CIP2A (cellular inhibitor of PP2A)
- CIRBP (cold inducible RNA binding protein)
- CREB1 (cAMP responsive element binding protein 1)
- CRIPT (CXXC repeat containing interactor of PDZ3 domain)
- DCAKD (dephospho-CoA kinase domain containing)
- DNAJC16 (DnaJ heat shock protein family (Hsp40) member C16)
- DPF2 (double PHD fingers 2)
- DUSP12 (dual specificity phosphatase 12)
- ERO1B (endoplasmic reticulum oxidoreductase 1 beta)
- ESRRB (estrogen related receptor beta)
- EXT2 (exostosin glycosyltransferase 2)
- FAT4 (FAT atypical cadherin 4)
- FER1L4 (fer-1 like family member 4 (pseudogene))
- FGFRL1 (fibroblast growth factor receptor like 1)
- FILIP1L (filamin A interacting protein 1 like)
- FSAF1 (40S small subunit processome assembly factor 1)
- GALNT1 (polypeptide N-acetylgalactosaminyltransferase 1)
- GATAD1 (GATA zinc finger domain containing 1)
- HACD3 (3-hydroxyacyl-CoA dehydratase 3)
- HAUS6 (HAUS augmin like complex subunit 6)
- HMGN3 (high mobility group nucleosomal binding domain 3)
- HNRNPF (heterogeneous nuclear ribonucleoprotein F)
- HOXD3 (homeobox D3)
- HSPA6 (heat shock protein family A (Hsp70) member 6)
- IRGQ (immunity related GTPase Q)
- ITM2C (integral membrane protein 2C)
- JCAD (junctional cadherin 5 associated)
- JUNB (JunB proto-oncogene, AP-1 transcription factor subunit)
- KCNH1 (potassium voltage-gated channel subfamily H member 1)
- KLF16 (KLF transcription factor 16)
- L1RE1
- LOC100422168
- LOC105375484 (uncharacterized LOC105375484)
- MARCKSL1 (MARCKS like 1)
- MAVS (mitochondrial antiviral signaling protein)
- MDC1 (mediator of DNA damage checkpoint 1)
- MEAF6 (MYST/Esa1 associated factor 6)
- MORF4L1 (mortality factor 4 like 1)
- NELFA (negative elongation factor complex member A)
- NNT (nicotinamide nucleotide transhydrogenase)
- NOL8 (nucleolar protein 8)
- NUCKS1 (nuclear casein kinase and cyclin dependent kinase substrate 1)
- NUDCD1 (NudC domain containing 1)
- NUP210 (nucleoporin 210)
- OGFOD1 (2-oxoglutarate and iron dependent oxygenase domain containing 1)
- PAXIP1 (PAX interacting protein 1)
- PDE6D (phosphodiesterase 6D)
- PIBF1 (progesterone immunomodulatory binding factor 1)
- PIP4K2A (phosphatidylinositol-5-phosphate 4-kinase type 2 alpha)
- POLR2F (RNA polymerase II, I and III subunit F)
- QPRT (quinolinate phosphoribosyltransferase)
- RAD21 (RAD21 cohesin complex component)
- RANBP9 (RAN binding protein 9)
- RCN3 (reticulocalbin 3)
- RHOA (ras homolog family member A)
- RPS19P3 (ribosomal protein S19 pseudogene 3)
- RTN4RL2 (reticulon 4 receptor like 2)
- RWDD1 (RWD domain containing 1)
- SART1 (spliceosome associated factor 1, recruiter of U4/U6.U5 tri-snRNP)
- SDF2L1 (stromal cell derived factor 2 like 1)
- SEPHS1 (selenophosphate synthetase 1)
- SLIT1 (slit guidance ligand 1)
- SMNDC1 (survival motor neuron domain containing 1)
- SPTY2D1 (SPT2 chromatin protein domain containing 1)
- STAG2 (STAG2 cohesin complex component)
- STK26 (serine/threonine kinase 26)
- SVIL (supervillin)
- TAF4 (TATA-box binding protein associated factor 4)
- TBC1D10B (TBC1 domain family member 10B)
- TECPR2 (tectonin beta-propeller repeat containing 2)
- TIMELESS (timeless circadian regulator)
- TMEM41B (transmembrane protein 41B)
- TMOD2 (tropomodulin 2)
- TPX2 (TPX2 microtubule nucleation factor)
- TSHZ2 (teashirt zinc finger homeobox 2)
- TUBGCP6 (tubulin gamma complex component 6)
- TXLNG (taxilin gamma)
- UBE2C (ubiquitin conjugating enzyme E2 C)
- UBE2Q1 (ubiquitin conjugating enzyme E2 Q1)
- UBTD1 (ubiquitin domain containing 1)
- UNC13D (unc-13 homolog D)
- UQCR11 (ubiquinol-cytochrome c reductase, complex III subunit XI)
- ZFAND1 (zinc finger AN1-type containing 1)
- ZNF280C (zinc finger protein 280C)
